autosomal dominant disease
Homo sapiens, Harmonizome dataset DISEASES Text-mining Gene-Disease Association Evidence Scores

An autosomal genetic disease that is characterized by the presence of one disease-associated mutation of a gene which is sufficient to cause the disease. (Human Disease Ontology, DOID_0050736)

Set type: disease
Association: gene-disease associations from automated text-mining of biomedical literature
Measurement: association by text-mining

Genes (1646):
NF1 PKD1 MSH2 MLH1 MEN1 NF2 PKD1P6 TSC2 MSH6 PKD2 RET PMS2 TSC1 PKHD1 PRKAR1A PTPN11 TYR PTEN APC TCOF1 TP53 OCA2 FOXL2 PRKCSH PTCH1
SH3BP2 MTOR FBN1 KRT6A HRAS EYA1 PMS1 GNAS LMX1B MUTYH PAX3 BRCA1 ERCC2 KRT6B ALPL MYBPC3 WT1 COL2A1 RASA1 PITX2 SOS1 TYRP1 SLC45A2 FLG GTF2H5
TGFBR2 CREBBP BRCA2 ALPP SOX10 RDX RHEB ALPG SEC63 MITF HPS1 SHOC2 CALCA MYH6 KRAS PKD2L1 KRT86 KRT17 MSN NRAS MSH3 TPM1 CYLD MYBPC2 COL11A1
SPRED1 SPTA1 MYH7 REEP5 KRT16 COL11A2 TGFBR1 SDHB SDHD NOD2 COL11A2P1 TNNT2 FOXC1 EZR EXT2 EP300 GAST SST GTF2H4 AKT1 HMBS PKD1L3 AIP PTH MLH3
EXT1 PTGS2 CDC73 MYL12A FGD1 FOXP2 EDNRB HPS3 SLC52A3 AP3B1 SDHC TRPS1 EDN3 STK11 IFT88 NFIX BMPR1A NEK8 FBN2 PKDREJ HPS4 NFIC PLCB3 JAG1 NEK1
ACVRL1 SLC24A5 DNAH8 CTNNB1 EPB41 POMC FLCN SERPING1 CDKN1B CACNA1C SMAD4 SHH ADCY2 CDKN2A CDH1 TNS1 PKD1L2 PGP OFD1 PPOX F10 SIX1 CDC42 CCND1 CHEK2
PDE11A SRC PDGFRA EVI2A LDLR KRT81 MAP2K2 NEK9 UMOD IGF1 OMG CFTR ZHX2 RPS6KB1 PRKD3 LYST JUND XPA EXO1 PGLS EGFR FGFR2 MAP2K1 TGFB1 SMO
KRIT1 FGD3 PYGM PTCH2 PAX2 NOTCH2 KIF3A NOTCH2NLA PCNA TNNI3 RAP1GAP ITGB1BP1 PMP22 TMEM127 GJB6 RUNX2 EXOC5 EVI2B DSG4 FH KLLN DMPK LIG3 POLR1D LYPD1
KIT HPS5 MYH9 TTR FECH MLANA CASR GLI1 AK1 INVS HNF1B CHGA KRT1 PPY WNK4 ACE PKD1L1 BAX RPTOR INS NOTCH1 FN1 PLEK GDNF AVPR2
ENG PKD2L2 LRRC37B REN VCP FLNB EFTUD2 MDM2 IKBKG SALL1 MNX1 PPP2R5B FGFR3 SMARCB1 HNF4A TMEM67 HPS6 GJA1 ACVR1 CREB1 KRT9 TP63 AXIN2 NPHP3 CD34
FGF23 APPL1 COL9A1 KITLG PTPN3 SDHAF2 PRSS1 AQP2 LRRFIP2 SNAI2 ENO2 KRT83 PDE8B TBX5 XPC CHD7 COL3A1 NPHP1 AXIN1 HNRNPA3 FKBP1A MCF2 MYH8 GFAP GJB2
RAB38 DCT PRL KLF10 EIF4EBP1 SYP ANKS6 RAC1 CACNA1S MPZ SMAD3 SDHA GLI3 SPRY1 ERCC5 VHL SOX9 RAC3 SIX5 RB1 CSN1S1 MC1R MECOM SLC1A7 SRP19
VAV1 ERBB2 CLEC11A NOD1 RAC2 CASP5 PMEL PIK3C2A RYR1 KRT2 GNRH1 CYS1 WNK1 ARPP21 PTER SRCAP NOG PCSK9 PLN ACTA2 GHRH ERCC3 NUDT1 TAF1B SRY
BLOC1S3 DLX3 TBC1D7 PRKAR2B CACNA1A CRYBB2 ALB IRF6 BICC1 STS CDKN2C FLNA YIPF2 MBD4 FLG2 MMUT GCG MYL2 TBC1D19 ANKIB1 DSPP LMNA IFT81 APOB PAX6
FGF10 AVP SCN4A PRKN TRPC1 CDKN2B DDB1 MSX1 RPL3L DNAJC4 FEZ2 BMPR2 FGF1 RPS14 ROR2 PATJ PXN TRPV4 TRAM2 TBX3 COPRS PABPN1 SULT2B1 FTL SUZ12
INSC MSX2 PDGFRB BLVRB HTT ENPP1 MINPP1 GJB4 NPHS2 BEX5 ARL13A CSRNP3 SAP30L SEPTIN9 ELN COL9A2 MKRN1 CCDC91 CSH2 FOS TPSG1 EIF2AK3 ASTE1 MSH5 GSN
KRT10 MPZL1 CANX TTN FOXC2 LRMDA ZNF25 KMT2B IGF2 RICTOR NES H3-3B H3-3A JUN IFT20 SMAD2 ZNF2 RAB26 KRT72 RALGDS COA8 KCNA1 DSP ESR1 YAP1
SMUG1 KNG1 NXPH3 H3-7 CCM2 SUFU ATXN10 BRIP1 LINC03124 RECQL4 KIF12 CALM2 CD2AP NHERF1 PIK3CA CLEC2A FGF2 TGFBI CD44 DDIT4 ATP5MF CPOX VSX1 FJX1 CDK4
GSK3B PTHLH E2F4 IHH GAS1 ZIC1 BGLAP CALM3 FAXDC2 GRB2 ALPI ODC1 AGT RINT1 TMEM216 CALM1 FTH1 AKT1S1 ERBB3 GLI2 NGF EXOC3 COL5A1 MBNL1 ZIC4
GNA15 ATM CHST3 CDK7 CASP3 MYBPC1 PPP1R11 NFATC1 CEMIP2 KCNJ2 KHDRBS3 GPR143 RPL6 GLRA1 NFAT5 GSTA1 DHH GTF2E1 ATP12A ATP4A PLA2G2A SCN9A LGR4 MPLKIP ZNF274
PODXL2 MYO1H WWTR1 MIB1 RAD23B RPS6 MYO5A GNA11 RPS6KA1 GCH1 TYRO3 KCNQ1 IGFBP3 PAK1 MBNL2 EVC ANKH EPM2AIP1 PALD1 SOX14 NPHS1 SGCE RAB27A SNRPE CNBP
PKN1 COL1A1 PPP1R7 OSGEPL1 ERCC4 ANKAR WDR75 AKAP19 MFSD6 ASNSD1 NEMP2 TSSC4 STAT3 CSH1 UBIAD1 NID1 CDKN1A ATXN7 THRB SLC1A5 ACTC1 PCSK5 OGG1 ERCC6 IFT52
ANKS3 CDC42BPG ANK1 MYLK LORICRIN NEXN DNAL4 ANGEL1 RNASEH2A PM20D1 CA7 NCOA2 TNC TRPV5 PHOX2B PTPRD CEP70 NAT14 BEST1 RAB28 LBR ARHGEF4 PHLDA2 MAP3K11 OLIG2
BTK AR HDAC9 HBA2 NR5A1 LIMK2 GJB3 CLTRN COL1A2 DMP1 SCP2D1 TJP1 RASL10B TNNC1 SGSM3 PPP1R12A MXI1 GJB1 NLRP3 TRPM6 CDSN PDCD10 DCX FABP7 TRH
CALR3 LHCGR GAB1 PRKX GSTA3 B3GALT2 CACNG1 GSTA2 GSTA4 TBX2 SLC24A4 ADAP2 ADGRE2 MMP7 ZFPL1 PTPN12 CEP97 PPM1L ZBTB14 ACP3 MKS1 LEFTY2 TEFM SPP1 FEN1
PSTPIP2 RNF7 LMBR1L SLC52A1 RAB8A CCDC85A FBXL20 BMP2 CTTN PDGFB GALNS NTHL1 DPT HFM1 HNF1A DIRC1 DCTN5 ELAVL1 CD68 HBA1 TMEM231 OVOL2 HMX3 ACTL6A HAVCR1
KIF3B JUP COL9A3 RBSN SYK GHR TGM1 PKHD1L1 HAGH AGXT NOS3 ABO SLIT3 SHOX TBC1D30 NKX2-1 DEPDC5 NPHP4 ASIC2 KCTD1 PARP1 GLIS2 KIF21A GATA3 CASP8
NPLOC4 POLR2I PRKAR1B KCNJ1 SLCO5A1 HMMR TF ZNF33A CFAP100 CDKN1C ETNK1 PTGER4 DSG1 PLAAT3 MAPK8 ANO1 DSC3 TFE3 WDR43 CLDN7 TARBP2 TRPC6 RELN ACVR2A S100A3
RABEP1 SH3BP5 IGF1R KRT14 AHSA1 NPTX2 VCAN LRP5 CAV1 CALD1 SF1 BRF1 CCNH CYP1B1 KAT6B GBX2 RGS7 CDC25A WRN CPD MIR192 UTP15 DAXX NPPA MFAP5
PSTPIP1 KRT13 MAPK3 SUPT6H XPNPEP1 AMELX PAFAH1B1 OSBPL5 NFATC4 CDK2 BLOC1S6 COL5A2 IFITM5 UTP6 ATP2A2 EVC2 BCL2L11 C1RL RRAS STIM1 RAB40AL WDR19 KRT12 AEBP2 SMAD5
EPS8L3 EMX2 PYGO2 HR DDB2 CYP19A1 LRP2 HIF1A CSF1R EGR2 BIRC5 TNKS2 DNMT3B DES VEGFA TIMP3 PRMT5 CARD17P KERA SGK1 BMP4 IL6 CASKIN1 PPT1 MYL3
TGFB2 PDLIM3 IGF2R KRT4 OR10X1 APRG1 C1QBP KCNK9 GSTP1 CLDN1 ARL13B FMO2 UPP2 ITPR3 GPNMB NRG1 ARF4 EYA2 PAX9 HSD17B1P1 ATRX VPS28 TPM3 CDH2 RAB11FIP4
FLT4 ENGASE LDLRAP1 GSTM1 BLMH RPS19 MEFV DRAP1 NUBP1 MAP4K2 FGF9 DICER1 PGR PLCG1 ATP6V0B COL6A3 PTPRN2 KRTAP10-9 LCN2 HERC1 ATP11A HNRNPF KAT2B CST3 NEK7
TRAF3 SMC1A TGFB3 DNAJC6 CUX1 TP73 COL4A3 COL22A1 HSD17B2 FOXN3 RBBP5 WASF1 FGF3 CYP11B1 MET MYH11 FSHR ARL11 SLC34A1 AK3 TNFRSF11B F11 LYZ MCHR2 CBX1
UGCG TAS2R14 MUC2 VCL PAWR SCN5A RIT1 AMH MYL9 MGMT ATP5MG IL1RN MSH4 ATN1 TNNT3 MAPK1 ZNF22 PITX1 KCNK3 LEMD3 PPARG NIPBL COL10A1 ZP3 GART
SEC23IP MYCL NRTN MAMSTR HOXA2 CEMIP RBCK1 CA8 VEGFB ERBB4 ADCY6 PLOD1 ZCCHC14 FAU MDK HOXC13 TG PALLD STK11IP SLC38A2 IFT54 TFEC MKI67 TRPC3 L1CAM
ANAPC10 RAB23 HIP1 TFAP2A KRTAP11-1 MYEF2 PPARGC1A CLPS CSRP3 ADD1 LAMP2 WDR20 FXN AGL ACO2 SAP18 UBQLN1 STRADA PCDH20 PENK ZYX LRPAP1 SCN4B DACH1 ASS1
CRYAB EDARADD GNAI2 GDF2 PKP2 DNM2 DNAJB1 CDK2AP2 KIF27 BDNF HAP1 TFEB TREX1 KIF7 LHX9 RYR2 BMP10 PRAC1 JPH3 FZD6 KCNH2 RIPK4 CASP6 DBH RPS6KA3
HIBCH TNN POU3F4 GRK4 MC2R GOLGA4 VPS13A CASQ2 PRKAG2 UBQLN2 HDAC6 NAIP FGF8 ACTN2 ACBD3 CITED2 FHL1 ZDHHC17 ZNF141 POLD1 ATXN3 KIF11 ZNF79 HGS MLST8
SP1 YIPF1 JPH2 ACHE TBP SCO2 RASA2 TRAPPC9 DIABLO TNNT1 AFF2 ARSH GRIP1 F13A1 IVL ARHGDIG CAV3 GAD2 FZD4 TH PROX1 NTN3 CDON DTX1 SIL1
CALB1 ZKSCAN7 KRT24 ZNF629 ZNF569 ZNF763 ZNF501 SYNPO C9orf72 CCNG1 ITPR1 NDP ZNF44 YY1 GAA POU3F2 TPK1 BAIAP3 APEH BCL6B LTBP1 HDAC3 SDC2 ATP1A2 MEF2A
CALB2 CHRD GLRX2 SLC18A2 EDAR UCHL5 TAC1 CACNB2 SMAD6 CHAT PCDH9 IGFBP4 WNT3 APCDD1 FGF14 TWNK PTMS IFT57 PDE10A GRIN2B DNAJC5 HSPA4 RBFOX3 TMEM70 NPY
EIF3H CNTF PPP1R1B RAB27B HTRA2 ID1 ERCC1 QDPR TCF4 MIR19A SRRM2 PACSIN1 EGR1 LEF1 OCM2 ARL4C ZNF436 CACNA2D1 NDST3 PMM2 BGN HSPB8 CPLX2 SMAD7 ITGA9
REST PVALB DRD2 FGD5 HSF1 DNAJA1 TEAD4 FOXD3 FOXE1 CNR1 KRT15 MYOZ2 LDB1 EIF2AK2 GLUL KCNE1 LAX1 ADORA2A MEPE KMO COL4A4 DCTN1 PNPT1 RSPO4 TRPM5
PTS TUBA1A SLC2A10 LPAR6 FGF20 DNAJC12 LIPH COX15 FAM120C SF3B4 PDE1B TGM2 CTXN2 TNNI1 YWHAB RPS28 HTN3 SMYD1 NGFR FHIT FBLN1 AMELY ATXN1 FYN FOXRED1
SLC13A3 OSR2 NXF1 SLC1A2 NAB1 ACTN4 MECP2 PGM1 F8A1 F8A2 ORMDL1 INPP1 HTR6 ABAT MMP20 TNNI2 ARID1B HMGN2 LMNB2 GLA TRAF6 PLCG2 DSC1 MYF5 DEPTOR
DDX11L8 DDX11 AADAT ZDHHC13 SOD2 OCM IMMT DNAJA2 TEK HLA-DPB2 TSR2 GRM1 SYNDIG1L RGS18 SIRT2 SPG7 ENAM ATP2C1 SLC26A4 DNM1L GATA4 NIPAL4 SEC61A1 SH3GL3 HSPA6
PGD GRAP2 RFC2 LOX WNT7A GULP1 PACSIN2 SIRT1 FAM193A ANXA6 CDC7 BAG4 DNAH14 DNAH12 CRK MNAT1 NPS FMN1 USF2 NBPF1 FGD4 DVL1 EFNB2 TCERG1 RASD2
TMEM100 LATS1 COA5 PAX1 RNF146 VGF DLL3 GAP43 TRIM63 TPM2 ACADVL DHRS3 ADCY9 MAGOH COA6 COMMD4 SFRP1 SIX6 EYA4 HIP1R XK SRSF6 PABPC4 YIPF4 ASMTL
GAD1 UCP1 MAPRE1 FSTL1 SCO1 GSX2 PDYN NR6A1 GRHL1 PRSS12 RBP3 SH3PXD2B SEC62 PSMG1 HDAC4 PRKACB NEFH MAGOHB HSD17B6 UGT8 CACNA1H ADH5 ERO1A TNRC6A PRKAR2A
PTBP2 PTPRJ ANK2 BRD7 QPRT AHR MID1 ARFIP2 STRN AMTN ABRA PHF8 TNFRSF21 USP7 GRB10 FNIP2 TNKS HCRT BABAM1 TBX4 ODAM HYOU1 FOXF2 FNIP1 NEUROG2
CHST11 GLYATL1 MEIS2 GAPDH AK7 SPRR1B MAP3K1 ELSPBP1 KRT5 TRPM7 FUCA1 NOP56 TIMP1 SLC12A1 MTMR3 HDAC2 MYBPH SRD5A2 ZNF395 AMIGO2 NT5M PNPO GAS2 ITGA8 DNAH9
NUCLEOLIN NDUFV2 GRM5 FRRS1L FRS2 BMPER EGFLAM GANAB LIN7B PTP4A2 FKBP1B EXTL1 PRG2 HSD17B1 ONECUT2 DHODH SPTAN1 GRIN2A VPS72 RPS15A RAB3A HCN4 CYFIP1 HOGA1 SRF
RPS26 AGPAT2 H3C2 H3C7 H3C8 H3C4 H3C12 H3C11 NDST1 PDE4A ROCK1 SGCD NDUFB10 GHRHR MYPN SURF1 CDH8 ZMYND10 DYNLT4 MYL12B DTNA SPRR3 CS COX10 H3C3
H3C1 H3C6 H3C10 KCNN3 UBA52 FOXQ1 KLF15 SLC7A11 SLC17A7 SLC6A1 DYNC1H1 SLC9A7 CAMK2A FHOD3 PSMB8 NDUFB11 CBX5 BSCL2 PRKD1 ANGPT4 METRN USP6 DNAH5 FAT4 SLC25A4
CYP11B2 FGFR4 DLX1 FOXA3 KYAT1 PDGFA THRSP UBE2K LAMB2 WNT1 TPH1 REG1B PLEKHG5 DNAJB6 CD2BP2 FOXN1 ACCS SIRT3 TGM5 ABCG8 PFDN2 KCNJ5 KLK7 KCNE2 GZMK
KRT75 H2AC20 H2AC18 H2AC19 ERBIN LPIN2 SIAH1 ENPP2 RASGRF1 CSPG5 TGM3 AARS2 MYO1C ZFY LMNB1 GDF10 RRAGC TBX1 AKAP1 GYPE SOS2 PTBP1 COL4A5 HAAO TOP2B
BECN1 FOXJ1 MFAP2 DDX20 RASAL1 HSD11B2 NDUFB9 CDK5 SLC7A6 EIF4H GLS KLK4 GRIA1 KALRN POU1F1 TWIST1 TSFM LIG1 NTF4 NPPB CPLX3 UNC45B PEX2 PRPF40B GADD45A
PRDX5 PALB2 MAS1 MT-ATP8 BAG3 DGAT1 MUC3A ZMIZ1 SPARC ADRA1B MED13 OBSCN LMOD2 TOLLIP EFEMP2 CD36 ACP2 NOTCH3 SFRP4 PFDN5 GLMN MED13L RBP1 ATOH1 SIRT6
VPREB1 MYL11 NFE2L2 CPSF4 KEAP1 CRH SOX2 CCN4 ASH2L CHCHD2 MEF2C SYNPR PAX7 IBSP FUS LDB3 RHCE ARID5B ACACA UBE2H IMPA1 ATXN2 SOSTDC1 SQSTM1 REXO4
PCCB EIF4EBP3 JPH1 PIGV CAPN1 GALT CASP2 DCLK2 CNTN4 DENR NXN SIRT5 SIRT4 MYH7B RPH3A GGTLC2 MMP2 NSUN5 NOTCH4 TRPV3 DSCC1 HRC GNPTAB SLC1A3 CASQ1
SIRT7 OTX2 ATR MYOM2 ABCA12 GPT2 PSPN MFN1 GCAT ETV3 MAPKAPK5 VPS36 SYT10 KLF9 B3GNT6 NLRP12 RPL31 SOX8 PIGT FAAH CCNB1 MYOC ERC1 ASXL1 SLURP1
VWF RASIP1 LEFTY1 NTS GNAZ PLIN2 ZRANB1 HYAL1 METTL13 HOXC8 CAT NTF3 TET2 CLIP1 CASP14 RBPJ AURKAIP1 GOLGA3 SLC2A1 CBX3 TAFAZZIN BMP7 TRPC4 PRPF3 MST1
DNASE1 IGKV3-20 BMP15 PRPF8 ZNF484 LEP SFMBT2 STRIP1 STRIP2 NDUFAF1 TECTA VAV2 DMD SLN NPAS2 ZDHHC12 SCAMP5 RSU1 NTRK1 ANOS1 COQ4 ALK NRGN SPATA13 STAT5B
HLA-A GOLGA8G GOLGA8F GOLGA8EP CYP4F2 PRNP ARID3B CBL FOXO1 PIK3CB LIG4 C4A MYO1E CNTN1 ADD2 SEC23B FKBP2 AAAS SLC9A6 TLR2 EIF4A3 AMHR2 LCLAT1 ZNF674 PAPSS2
CXCL1 ATG5 MYH1 CRB3 CSNK2A1 COQ8B PRPF40A LMOD1 TFF1 MTO1 AGTR1 GNAQ CCK MIR10B SPAM1 CCDC6 SMC3 SLA2 PTTG1 COX4I1 TNF
